microRNA set: THAP7
Species: Homo sapiens
Database: miEAA, miRTarBase mature

microRNAs (2):
hsa-miR-16-5p, hsa-miR-193b-3p
